Organism: Drosophila melanogaster
Source: FlyEnrichr library GO Biological Process GeneRIF Predicted zscore
Set type: genes predicted for the term from their co-expression with genes already linked to it

Genes (77):
- 2mit (2mit)
- Ace (Acetylcholine esterase)
- AGO1 (Argonaute-1)
- Alk (Anaplastic lymphoma kinase)
- Appl (beta amyloid protein precursor-like)
- Atg1 (Autophagy-related 1)
- bchs (blue cheese)
- Blimp-1 (Blimp-1)
- brp (bruchpilot)
- bun (bunched)
- Cadps (Calcium-dependent secretion activator)
- CaMKII (Calcium/calmodulin-dependent protein kinase II)
- CASK (CASK)
- chn (charlatan)
- Cirl (Calcium-independent receptor for alpha-latrotoxin)
- cmpy (crimpy)
- comm (commissureless)
- Cow (Carrier of Wingless)
- cpo (couch potato)
- Dad (Daughters against dpp)
- dally (division abnormally delayed)
- dlg1 (discs large 1)
- EcR (Ecdysone receptor)
- Eip75B (Ecdysone-induced protein 75B)
- elav (embryonic lethal abnormal vision)
- elB (elbow B)
- emc (extra macrochaetae)
- Eph (Eph receptor tyrosine kinase)
- ewg (erect wing)
- ey (eyeless)
- fred (friend of echinoid)
- futsch (futsch)
- fwe (flower)
- fz2 (frizzled 2)
- Galphao (G protein alpha subunit o)
- Gfrl (Glial cell line-derived neurotrophic family receptor-like)
- Hr3 (Hormone receptor 3)
- Hs3st-A (Heparan sulfate 3-O sulfotransferase-A)
- lap (like-AP180)
- Lar (Leukocyte-antigen-related-like)
- mGluR (metabotropic Glutamate Receptor)
- Nep3 (Neprilysin 3)
- Nlg3 (Neuroligin 3)
- noc (no ocelli)
- Nrg (Neuroglian)
- nSyb (neuronal Synaptobrevin)
- Octalpha2R (alpha2-adrenergic-like octopamine receptor)
- pan (pangolin)
- Pka-C1 (Protein kinase, cAMP-dependent, catalytic subunit 1)
- Plc21C (Phospholipase C at 21C)
- PlexB (Plexin B)
- pum (pumilio)
- Pur-alpha (Purine-rich binding protein-alpha)
- RabX4 (RabX4)
- Rbfox1 (RNA-binding Fox protein 1)
- Rbp (RIM-binding protein)
- rdgB (retinal degeneration B)
- rg (rugose)
- rut (rutabaga)
- Schip1 (Schwannomin interacting protein 1)
- sdt (stardust)
- Sema1a (Semaphorin 1a)
- Sema2b (Semaphorin 2b)
- Shal (Shaker cognate l)
- Sxl (Sex lethal)
- Syn (Synapsin)
- Syt1 (Synaptotagmin 1)
- Syt4 (Synaptotagmin 4)
- TBPH (TAR DNA-binding protein-43 homolog)
- Ten-a (Tenascin accessory)
- ths (thisbe)
- tow (target of wingless)
- toy (twin of eyeless)
- unc-104 (uncoordinated-104)
- wit (wishful thinking)
- wnd (wallenda)
- Zyx (Zyxin)

Set: G protein-coupled receptor signaling pathway (GO:0007186)
